microRNA set: B4GALT1
Species: Homo sapiens
Database: miEAA, NPInter mature

microRNAs (60):
- hsa-miR-1226-3p
- hsa-miR-186-3p
- hsa-miR-4252
- hsa-miR-16-1-3p
- hsa-miR-4262
- hsa-miR-497-3p
- hsa-miR-548q
- hsa-miR-590-3p
- hsa-miR-34c-3p
- hsa-miR-524-3p
- hsa-miR-181d-5p
- hsa-miR-4269
- hsa-miR-3173-3p
- hsa-miR-620
- hsa-miR-1227-3p
- hsa-miR-2053
- hsa-miR-302d-3p
- hsa-miR-582-3p
- hsa-miR-549a-3p
- hsa-miR-506-3p
- hsa-miR-583
- hsa-miR-564
- hsa-miR-181a-2-3p
- hsa-miR-26b-3p
- hsa-miR-4319
- hsa-miR-181b-5p
- hsa-miR-195-3p
- hsa-miR-1270
- hsa-miR-606
- hsa-miR-2110
- hsa-miR-1291
- hsa-miR-654-3p
- hsa-miR-2355-5p
- hsa-miR-3177-3p
- hsa-miR-516b-3p
- hsa-miR-15b-3p
- hsa-miR-3133
- hsa-miR-335-3p
- hsa-miR-125a-3p
- hsa-miR-302b-3p
- hsa-miR-3120-3p
- hsa-miR-1283
- hsa-miR-374b-3p
- hsa-miR-124-3p
- hsa-miR-187-3p
- hsa-miR-6838-5p
- hsa-miR-504-5p
- hsa-miR-15b-5p
- hsa-miR-377-3p
- hsa-miR-940
- hsa-miR-181a-3p
- hsa-miR-15a-3p
- hsa-miR-181c-3p
- hsa-miR-125b-1-3p
- hsa-miR-495-3p
- hsa-miR-520d-3p
- hsa-miR-1207-3p
- hsa-miR-634
- hsa-miR-1909-3p
- hsa-miR-424-3p
